Phenotype: increased cell population growth on galactose carbon source (part 1 of 2)
Species: Schizosaccharomyces pombe
Database: PomBase single-locus phenotype annotations
Description: A vegetative cell population growth phenotype in which cell growth is increased relative to normal in a medium containing galactose as the carbon source.
Identifier: FYPO:0005261
Synonyms: increased vegetative cell growth on galactose carbon source
Parent terms: is a increased vegetative cell population growth

Genes whose perturbation gives this phenotype (533):
- oct1: oct1delta (deletion, cell growth assay) PMID:37787768
- SPOM_SPAC20G4.09 (uncharacterized protein): SPAC20G4.09delta (deletion, cell growth assay) PMID:37787768
- nce103: nce103delta (deletion, cell growth assay) PMID:37787768
- tlh2: tlh2delta (deletion, cell growth assay) PMID:37787768
- rps1702: rps1702delta (deletion, cell growth assay) PMID:37787768
- ade8: ade8delta (deletion, cell growth assay) PMID:37787768
- rpl702: rpl702delta (deletion, cell growth assay) PMID:37787768
- nrd1: nrd1delta (deletion, cell growth assay) PMID:37787768
- rpl1801: rpl1801delta (deletion, cell growth assay) PMID:37787768
- SPOM_SPCC594.04C: SPCC594.04cdelta (deletion, cell growth assay) PMID:37787768
- trm61 (tRNA (m1A) methyltransferase complex catalytic subunit Trm61): trm61delta (deletion, cell growth assay) PMID:37787768
- cph1 (Clr6 histone deacetylase-associated PHD protein-1 Cph1): cph1delta (deletion, cell growth assay) PMID:37787768
- snf5: snf5delta (deletion, cell growth assay) PMID:37787768
- jac1: jac1delta (deletion, cell growth assay) PMID:37787768
- pfa5: pfa5delta (deletion, cell growth assay) PMID:37787768
- SPOM_SPAC18B11.11: SPAC18B11.11delta (deletion, cell growth assay) PMID:37787768
- efr3 (protein efr3): efr3delta (deletion, cell growth assay) PMID:37787768
- tps3: tps3delta (deletion, cell growth assay) PMID:37787768
- nur1: nur1delta (deletion, cell growth assay) PMID:37787768
- coq8 (protein kinase COQ8): coq8delta (deletion, cell growth assay) PMID:37787768
- ssn6: ssn6delta (deletion, cell growth assay) PMID:37787768
- csc4: csc4delta (deletion, cell growth assay) PMID:37787768
- apl3: apl3delta (deletion, cell growth assay) PMID:37787768
- rpl2402: rpl2402delta (deletion, cell growth assay) PMID:37787768
- ctp1 (CtIP family endonuclease): ctp1delta (deletion, cell growth assay) PMID:37787768
- nus1: nus1delta (deletion, cell growth assay) PMID:37787768
- ubp16: ubp16delta (deletion, cell growth assay) PMID:37787768
- pex3: pex3delta (deletion, cell growth assay) PMID:37787768
- sft1: sft1delta (deletion, cell growth assay) PMID:37787768
- SPOM_SPBC17A3.05C: SPBC17A3.05cdelta (deletion, cell growth assay) PMID:37787768
- rpp201: rpp201delta (deletion, cell growth assay) PMID:37787768
- los1: los1delta (deletion, cell growth assay) PMID:37787768
- rdl2: rdl2delta (deletion, cell growth assay) PMID:37787768
- hut1: hut1delta (deletion, cell growth assay) PMID:37787768
- ogm1: ogm1delta (deletion, cell growth assay) PMID:37787768
- nhe1: nhe1delta (deletion, cell growth assay) PMID:37787768
- bdc1: bdc1delta (deletion, cell growth assay) PMID:37787768
- gpa2: gpa2delta (deletion, cell growth assay) PMID:37787768
- spc34: spc34delta (deletion, cell growth assay) PMID:37787768
- SPOM_SPNCRNA.175: SPNCRNA.175+ (wild_type, Overexpression, cell growth assay) PMID:34984977
- swc3: swc3delta (deletion, cell growth assay) PMID:37787768
- snf59: snf59delta (deletion, cell growth assay) PMID:37787768
- akr1: akr1delta (deletion, cell growth assay) PMID:37787768
- rhp14: rhp14delta (deletion, cell growth assay) PMID:37787768
- ash2: ash2delta (deletion, cell growth assay) PMID:37787768
- dre4: dre4delta (deletion, cell growth assay) PMID:37787768
- rpp101: rpp101delta (deletion, cell growth assay) PMID:37787768
- gyp1: gyp1delta (deletion, cell growth assay) PMID:37787768
- pub1: pub1delta (deletion, cell growth assay) PMID:37787768
- dad3: dad3delta (deletion, cell growth assay) PMID:37787768
- csc3: csc3delta (deletion, cell growth assay) PMID:37787768
- rpl1502: rpl1502delta (deletion, cell growth assay) PMID:37787768
- cit1: cit1delta (deletion, cell growth assay) PMID:37787768
- spo9 (ER farnesyl pyrophosphate synthetase Erg20): spo9delta (deletion, cell growth assay) PMID:37787768
- SPOM_SPNCRNA.31: SPNCRNA.31+ (wild_type, Overexpression, cell growth assay) PMID:34984977
- SPOM_SPAC23C4.04C: SPAC23C4.04cdelta (deletion, cell growth assay) PMID:37787768
- SPOM_SPBC1604.03C: SPBC1604.03cdelta (deletion, cell growth assay) PMID:37787768
- tsr401: tsr401delta (deletion, cell growth assay) PMID:37787768
- pmr1: pmr1delta (deletion, cell growth assay) PMID:37787768
- ctu1: ctu1delta (deletion, cell growth assay) PMID:37787768
- csi1: csi1delta (deletion, cell growth assay) PMID:37787768
- tsc1: tsc1delta (deletion, cell growth assay) PMID:37787768
- bqt3: bqt3delta (deletion, cell growth assay) PMID:37787768
- nup132: nup132delta (deletion, cell growth assay) PMID:37787768
- npr2: npr2delta (deletion, cell growth assay) PMID:37787768
- eaf7: eaf7delta (deletion, cell growth assay) PMID:37787768
- mrc1: mrc1delta (deletion, cell growth assay) PMID:37787768
- pgl1: pgl1delta (deletion, cell growth assay) PMID:37787768
- fig4: fig4delta (deletion, cell growth assay) PMID:37787768
- tgd1: gal102delta (deletion, cell growth assay) PMID:37787768
- cox19 (Cu chaperone): cox19delta (deletion, cell growth assay) PMID:37787768
- rsv2: rsv2delta (deletion, cell growth assay) PMID:37787768
- SPOM_SPAC227.17C: rea1delta (deletion, cell growth assay) PMID:37787768
- rps101: rps101delta (deletion, cell growth assay) PMID:37787768
- ptc2: ptc2delta (deletion, cell growth assay) PMID:37787768
- SPOM_SPBC1271.10C: SPBC1271.10cdelta (deletion, cell growth assay) PMID:37787768
- csi2: csi2delta (deletion, cell growth assay) PMID:37787768
- rps2801: rps2801delta (deletion, cell growth assay) PMID:37787768
- atp15: atp15delta (deletion, cell growth assay) PMID:37787768
- dri1: dri1delta (deletion, cell growth assay) PMID:37787768
- dal2: dal2delta (deletion, cell growth assay) PMID:37787768
- SPOM_SPAC9.07C: SPAC9.07cdelta (deletion, cell growth assay) PMID:37787768
- nas6: nas6delta (deletion, cell growth assay) PMID:37787768
- rnf10: rnf10delta (deletion, cell growth assay) PMID:37787768
- ent3: ent3delta (deletion, cell growth assay) PMID:37787768
- rad57: rad57delta (deletion, cell growth assay) PMID:37787768
- gga22: gga22delta (deletion, cell growth assay) PMID:37787768
- SPOM_SPBC1604.12: SPBC1604.12delta (deletion, cell growth assay) PMID:37787768
- pof3: pof3delta (deletion, cell growth assay) PMID:37787768
- ccq1 (shelterin complex HEAT repeat subunit Ccq1): ccq1delta (deletion, cell growth assay) PMID:37787768
- SPOM_SPAC9G1.07: SPAC9G1.07delta (deletion, cell growth assay) PMID:37787768
- SPOM_SPAC56E4.03: SPAC56E4.03delta (deletion, cell growth assay) PMID:37787768
- gyp7: gyp7delta (deletion, cell growth assay) PMID:37787768
- hmo1: hmo1delta (deletion, cell growth assay) PMID:37787768
- erp2: erp2delta (deletion, cell growth assay) PMID:37787768
- rpn10 (proteasome regulatory particle base subunit RPN10): rpn10delta (deletion, cell growth assay) PMID:37787768
- erv29: erv29delta (deletion, cell growth assay) PMID:37787768
- eaf6: eaf6delta (deletion, cell growth assay) PMID:37787768
- caf1: caf1delta (deletion, cell growth assay) PMID:37787768
- mce1: mce1delta (deletion, cell growth assay) PMID:37787768
- png1: png1delta (deletion, cell growth assay) PMID:37787768
- gmh4: gmh4delta (deletion, cell growth assay) PMID:37787768
- ptp4: ptp4delta (deletion, cell growth assay) PMID:37787768
- nfs1: nfs1delta (deletion, cell growth assay) PMID:37787768
- dad1: dad1delta (deletion, cell growth assay) PMID:37787768
- pvg3: pvg3delta (deletion, cell growth assay) PMID:37787768
- nxt3: nxt3delta (deletion, cell growth assay) PMID:37787768
- alg9: alg9delta (deletion, cell growth assay) PMID:37787768
- SPOM_SPBC1A4.04: SPBC1A4.04delta (deletion, cell growth assay) PMID:37787768
- git5: git5delta (deletion, cell growth assay) PMID:37787768
- tas3: tas3delta (deletion, cell growth assay) PMID:37787768
- aru1: aru1delta (deletion, cell growth assay) PMID:37787768
- arb1: arb1delta (deletion, cell growth assay) PMID:37787768
- lem2: lem2delta (deletion, cell growth assay) PMID:37787768
- lys12: lys12delta (deletion, cell growth assay) PMID:37787768
- mex67: mex67delta (deletion, cell growth assay) PMID:37787768
- SPOM_SPBC17A3.06: SPBC17A3.06delta (deletion, cell growth assay) PMID:37787768
- ada2: ada2delta (deletion, cell growth assay) PMID:37787768
- shd1: shd1delta (deletion, cell growth assay) PMID:37787768
- pof15: pof15delta (deletion, cell growth assay) PMID:37787768
- tef101: tef101delta (deletion, cell growth assay) PMID:37787768
- pex19: pex19delta (deletion, cell growth assay) PMID:37787768
- SPOM_SPBC9B6.11C: SPBC9B6.11cdelta (deletion, cell growth assay) PMID:37787768
- pmd1 (leptomycin transmembrane transporter Pmd1): pmd1delta (deletion, cell growth assay) PMID:37787768
- ppn1: ppn1delta (deletion, cell growth assay) PMID:37787768
- cid12: cid12delta (deletion, cell growth assay) PMID:37787768
- duo1: duo1delta (deletion, cell growth assay) PMID:37787768
- ppr1: ppr1delta (deletion, cell growth assay) PMID:37787768
- new20: new20delta (deletion, cell growth assay) PMID:37787768
- pin1: pin1delta (deletion, cell growth assay) PMID:37787768
- SPOM_SPBC16H5.12C: SPBC16H5.12cdelta (deletion, cell growth assay) PMID:37787768
- pyp1: pyp1delta (deletion, cell growth assay) PMID:37787768
- ric1: ric1delta (deletion, cell growth assay) PMID:37787768
- wis2: wis2delta (deletion, cell growth assay) PMID:37787768
- rps1102 (40S ribosomal protein uS17): rps1102delta (deletion, cell growth assay) PMID:37787768
- clr1: clr1delta (deletion, cell growth assay) PMID:37787768
- emc3: emc3delta (deletion, cell growth assay) PMID:37787768
- pom1: pom1delta (deletion, cell growth assay) PMID:37787768
- hit1: hit1delta (deletion, cell growth assay) PMID:37787768
- rpl2102: rpl2102delta (deletion, cell growth assay) PMID:37787768
- scd2: scd2delta (deletion, cell growth assay) PMID:37787768
- rps502: rps502delta (deletion, cell growth assay) PMID:37787768
- gal10: gal10delta (deletion, cell growth assay) PMID:37787768
- vtc4: vtc4delta (deletion, cell growth assay) PMID:37787768
- SPOM_SPAC3C7.04: SPAC3C7.04delta (deletion, cell growth assay) PMID:37787768
- met1: met1delta (deletion, cell growth assay) PMID:37787768
- lam2: lam2delta (deletion, cell growth assay) PMID:37787768
- mid2: mid2delta (deletion, cell growth assay) PMID:37787768
- arv1: arv1delta (deletion, cell growth assay) PMID:37787768
- kti12: kti12delta (deletion, cell growth assay) PMID:37787768
- SPOM_SPACUNK4.15 (2',3'-cyclic-nucleotide 3'-phosphodiesterase): SPACUNK4.15delta (deletion, cell growth assay) PMID:37787768
- chp1: chp1delta (deletion, cell growth assay) PMID:37787768
- rps401: rps401delta (deletion, cell growth assay) PMID:37787768
- pex1: pex1delta (deletion, cell growth assay) PMID:37787768
- hsr1: hsr1delta (deletion, cell growth assay) PMID:37787768
- nbs1: nbs1delta (deletion, cell growth assay) PMID:37787768
- sde2: sde2delta (deletion, cell growth assay) PMID:37787768
- rhn1: rhn1delta (deletion, cell growth assay) PMID:37787768
- arg12 (argininosuccinate synthase): arg12delta (deletion, cell growth assay) PMID:37787768
- sdj1 (glyoxylase III Sdj1): sdj1delta (deletion, cell growth assay) PMID:37787768
- SPOM_SPAC27E2.03C: ola1delta (deletion, cell growth assay) PMID:37787768
- msn5: msn5delta (deletion, cell growth assay) PMID:37787768
- mgr2: mgr2delta (deletion, cell growth assay) PMID:37787768
- pli1: pli1delta (deletion, cell growth assay) PMID:37787768
- sur2: sur2delta (deletion, cell growth assay) PMID:37787768
- tma23: tma23delta (deletion, cell growth assay) PMID:37787768
- myp2: myp2delta (deletion, cell growth assay) PMID:37787768
- SPOM_SPAC824.09C: age1delta (deletion, cell growth assay) PMID:37787768
- SPOM_SPAC27E2.01: SPAC27E2.01delta (deletion, cell growth assay) PMID:37787768
- rpl3602: rpl3602delta (deletion, cell growth assay) PMID:37787768
- csn2: csn2delta (deletion, cell growth assay) PMID:37787768
- SPOM_SPBC12C2.03C: SPBC12C2.03cdelta (deletion, cell growth assay) PMID:37787768
- SPOM_SPAC683.03: SPAC683.03delta (deletion, cell growth assay) PMID:37787768
- rps001: rps001delta (deletion, cell growth assay) PMID:37787768
- rps1002: rps1002delta (deletion, cell growth assay) PMID:37787768
- sir1: sir1delta (deletion, cell growth assay) PMID:37787768
- nrm1: nrm1delta (deletion, cell growth assay) PMID:37787768
- sgo2: sgo2delta (deletion, cell growth assay) PMID:37787768
- rpl1902: rpl1902delta (deletion, cell growth assay) PMID:37787768
- cyp4: cyp4delta (deletion, cell growth assay) PMID:37787768
- atp17: atp17delta (deletion, cell growth assay) PMID:37787768
- apl6: apl6delta (deletion, cell growth assay) PMID:37787768
- fpb26: fbp26delta (deletion, cell growth assay) PMID:37787768
- rip1: rip1delta (deletion, cell growth assay) PMID:37787768
- sec63: sec63delta (deletion, cell growth assay) PMID:37787768
- adh1: adh1delta (deletion, cell growth assay) PMID:37787768
- ysp2: ysp2delta (deletion, cell growth assay) PMID:37787768
- tea1: tea1delta (deletion, cell growth assay) PMID:37787768
- rpm2: rpm2delta (deletion, cell growth assay) PMID:37787768
- dnf2: dnf2delta (deletion, cell growth assay) PMID:37787768
- csr101: csr101delta (deletion, cell growth assay) PMID:37787768
- pvg2: pvg2delta (deletion, cell growth assay) PMID:37787768
- atp25: atp25delta (deletion, cell growth assay) PMID:37787768
- rpa12: rpa12delta (deletion, cell growth assay) PMID:37787768
- sdg1: sdg1delta (deletion, cell growth assay) PMID:37787768
- pus7: pus7delta (deletion, cell growth assay) PMID:37787768
- ptf1: ptf1delta (deletion, cell growth assay) PMID:37787768
- erg28: erg28delta (deletion, cell growth assay) PMID:37787768
- sdo1: sdo1delta (deletion, cell growth assay) PMID:37787768
- rud3: rud3delta (deletion, cell growth assay) PMID:37787768
- rad50: rad50delta (deletion, cell growth assay) PMID:37787768
- ufd2: ufd2delta (deletion, cell growth assay) PMID:37787768
- mal3: mal3delta (deletion, cell growth assay) PMID:37787768
- tip41: tip41delta (deletion, cell growth assay) PMID:37787768
- ubi1: ubi1delta (deletion, cell growth assay) PMID:37787768
- cfr1: cfr1delta (deletion, cell growth assay) PMID:37787768
- ypt7: ypt7delta (deletion, cell growth assay) PMID:37787768
- rad24: rad24delta (deletion, cell growth assay) PMID:37787768
- mpc2: mpc2delta (deletion, cell growth assay) PMID:37787768
- btf3: btf3delta (deletion, cell growth assay) PMID:37787768
- rps2201: rps2201delta (deletion, cell growth assay) PMID:37787768
- vps11: vps11delta (deletion, cell growth assay) PMID:37787768
- upf3: upf3delta (deletion, cell growth assay) PMID:37787768
- shm1 (serine hydroxymethyltransferase): shm1delta (deletion, cell growth assay) PMID:37787768
- rsa1: rsa1delta (deletion, cell growth assay) PMID:37787768
- rpl2702: rpl2702delta (deletion, cell growth assay) PMID:37787768
- tcb1: tcb1delta (deletion, cell growth assay) PMID:37787768
- rad55: rad55delta (deletion, cell growth assay) PMID:37787768
- sls1: sls1delta (deletion, cell growth assay) PMID:37787768
- pas1: pas1delta (deletion, cell growth assay) PMID:37787768
- int6 (translation initiation factor): int6delta (deletion, cell growth assay) PMID:37787768
- SPOM_SPAC222.17: SPAC222.17delta (deletion, cell growth assay) PMID:37787768
- tea3: tea3delta (deletion, cell growth assay) PMID:37787768
- arp42: arp42delta (deletion, cell growth assay) PMID:37787768
- alg8 (dolichyl glucosyltransferase Alg8): alg8delta (deletion, cell growth assay) PMID:37787768
- ies6: ies6delta (deletion, cell growth assay) PMID:37787768
- SPOM_SPAC1B3.20: SPAC1B3.20delta (deletion, cell growth assay) PMID:37787768
- imp1: imp1delta (deletion, cell growth assay) PMID:37787768
- swd1: swd1delta (deletion, cell growth assay) PMID:37787768
- sin1: sin1delta (deletion, cell growth assay) PMID:37787768
- hal3: hal3delta (deletion, cell growth assay) PMID:37787768
- puf6: puf6delta (deletion, cell growth assay) PMID:37787768
- rpl2801: rpl2801delta (deletion, cell growth assay) PMID:37787768
- php2: php2delta (deletion, cell growth assay) PMID:37787768
- cul4: cul4delta (deletion, cell growth assay) PMID:37787768
- hap2: hap2delta (deletion, cell growth assay) PMID:37787768
- SPOM_SPBC725.03: SPBC725.03delta (deletion, cell growth assay) PMID:37787768
- ski3: ski3delta (deletion, cell growth assay) PMID:37787768
- alg14: alg14delta (deletion, cell growth assay) PMID:37787768
- eno101 (enolase): eno101delta (deletion, cell growth assay) PMID:37787768
- ubi5: ubi5delta (deletion, cell growth assay) PMID:37787768
- spo5: spo5delta (deletion, cell growth assay) PMID:37787768
- apl2 (AP-1 adaptor complex beta subunit Apl2): apl2delta (deletion, cell growth assay) PMID:37787768
- css1: css1delta (deletion, cell growth assay) PMID:37787768
- rpl901: rpl901delta (deletion, cell growth assay) PMID:37787768
- swi6: swi6delta (deletion, cell growth assay) PMID:37787768
- spc1 (signal peptidase complex subunit Spc1): spc1delta (deletion, cell growth assay) PMID:37787768
- mug37: mug37delta (deletion, cell growth assay) PMID:37787768
- ftp105: hid1delta (deletion, cell growth assay) PMID:37787768
- loz1: loz1delta (deletion, cell growth assay) PMID:37787768
- pvg5: pvg5delta (deletion, cell growth assay) PMID:37787768
- set1: set1delta (deletion, cell growth assay) PMID:37787768
- ppa3: ppa3delta (deletion, cell growth assay) PMID:37787768
- hpz2: hpz2delta (deletion, cell growth assay) PMID:37787768
- rsv1: rsv1delta (deletion, cell growth assay) PMID:37787768
- sua1: sua1delta (deletion, cell growth assay) PMID:37787768
- swi3: swi3delta (deletion, cell growth assay) PMID:37787768
- rqh1: rqh1delta (deletion, cell growth assay) PMID:37787768
- swc2: swc2delta (deletion, cell growth assay) PMID:37787768
- svf1: svf1delta (deletion, cell growth assay) PMID:37787768
- mso1: mso1delta (deletion, cell growth assay) PMID:37787768
- csx1: csx1delta (deletion, cell growth assay) PMID:37787768
- cbp1 (ARS-binding protein Cbp1): cbp1delta (deletion, cell growth assay) PMID:37787768
- fim1: fim1delta (deletion, cell growth assay) PMID:37787768
- tma20: tma20delta (deletion, cell growth assay) PMID:37787768
